Organism: Homo sapiens
Source: Alliance of Genome Resources disease annotations
Evidence codes: IAGP association of genotype and phenotype

Associated genes (1):
- IBA57 (iron-sulfur cluster assembly factor IBA57): implicated, IAGP

Disease: multiple mitochondrial dysfunctions syndrome 3
A multiple mitochondrial dysfunctions syndrome that is characterized by loss of previously acquired developmental milestones in the first months or years of life, and has material basis in autosomal recessive inheritance of homozygous mutation in the iron-sulfur cluster assembly factor IBA57 gene on chromosome 1q42.
Identifier: DOID:0080135
Synonyms: IBA57 deficiency; MMDS3
Parent terms: is a autosomal recessive disease; is a multiple mitochondrial dysfunctions syndrome
